cytoplasmic exosome (RNase complex)
Drosophila melanogaster, Gene Ontology annotations

A ribonuclease complex that has 3-prime to 5-prime processive hydrolytic exoribonuclease activity producing 5-prime-phosphomonoesters. Participates in a multitude of cellular RNA processing and degradation events preventing nuclear export and/or translation of aberrant RNAs. Restricted to processing linear and circular single-stranded RNAs (ssRNA) only. RNAs with complex secondary structures may have to be unwound or pre-processed by co-factors prior to entering the complex, esp if the 3-prime end is structured.

Identifier: GO:0000177
Synonyms: cytoplasmic exosome (ribonuclease complex); cytoplasmic exosome multienzyme ribonuclease complex; prokaryotic exosome multienzyme ribonuclease complex
Parent terms: is a exosome (RNase complex); part of cytoplasm
Aspect: cellular component
Evidence codes: IBA biological aspect of ancestor

Genes annotated directly: part of, IBA (9):
- Csl4 (Csl4)
- Dis3 (Dis3)
- Mtr3 (Mtr3)
- Rrp4 (Rrp4)
- Rrp40 (Ribosomal RNA processing 40)
- Rrp42 (Rrp42)
- Rrp45 (Rrp45)
- Rrp46 (Rrp46)
- Ski6 (Ski6)
